GO term: L-serine ammonia-lyase activity
Species: Dictyostelium discoideum
Database: Gene Ontology annotations
Description: Catalysis of the reaction: L-serine = pyruvate + NH4+.
Identifier: GO:0003941
Synonyms: L-serine deaminase activity; L-serine hydro-lyase (deaminating) activity
Parent terms: is a ammonia-lyase activity
Aspect: molecular function
Evidence codes: IBA biological aspect of ancestor; IDA direct assay; IEA electronic annotation; ISS sequence or structural similarity

Genes annotated directly (3):
- DDB_G0277245 (serine/threonine dehydratase): enables, IBA
- srr (serine racemase): enables, IDA PMID:32474107; IEA; ISS; IBA
- sds (L-serine ammonia-lyase): enables, IEA; ISS; IBA
